Organism: Homo sapiens
Source: Probes & Drugs

Targets (5):
- ABL1 (ABL proto-oncogene 1, non-receptor tyrosine kinase): biochemical pActivity 7.0
- BCR (BCR activator of RhoGEF and GTPase): biochemical pActivity 6.68
- CYP3A4 (cytochrome P450 family 3 subfamily A member 4): biochemical pActivity 5.96
- MKNK1 (MAPK interacting serine/threonine kinase 1): cellular pActivity 6.29
- MKNK2 (MAPK interacting serine/threonine kinase 2): cellular pActivity 6.5

Compound: PD083924
